# ZNF37A (zinc finger protein 37A)

Organism: Homo sapiens
Source: ChEA3 tissue library, endocrine glands
Content: genes co-expressed with the factor in samples of this tissue

Co-expressed genes (300):
ZNF280D, CCDC122, FBXO15, ADAM32, AKR1B15, DYNAP, NOPCHAP1, ERVW-1, RP11-749H20.3, MTRFR, B4GALNT2, ZNF471, ACSM2A, ZNF124, LCLAT1, CFLAR, ZSCAN30, ZNF91, KLRD1, N4BP2, CHD9, ZBTB20, CPLANE1, RANBP2, MARK3P1,
DMXL1, BLTP1, N4BP2L2, RP11-124L9.2, INTU, CCDC169, SETX, BPTF, SHPRH, BIRC6, TIGD1, KIAA0825, VPS13D, RPAP2, USF3, RABGAP1L, DDHD1, FRK, MYO9A, CFAP69, SCART1, KIAA1328, RP1-76C18.1, ALMS1, TNRC6B,
AP002962.1, VPS8, DICER1, ATXN3, YBX1P3, DOCK5, FER, CCDC144A, VPS13C, RP13-36G14.3, AC003989.4, FCRL5, AC006994.1, EVI5, RAB11FIP1P1, AC124312.1, CYP51A1P3, USP34, UBE2CP1, GCNT1P1, SMAD2, ZNF621, NKTR, RALGAPA1, UTRN,
BRWD1, HLA-DPB2, SPTLC3, FAM228B, MDN1, AP000769.1, HTR1DP1, RP11-289A15.1, TRAPPC3L, PATJ, PPP6R3, MKRN5P, TUT4, WDR7, SYNE2, ADGB, HERC1, PIKFYVE, PGBD2, STK33, DDX10P1, AC003989.3, NBEAL1, ACOT11, MON2,
SLFN12L, FNTA, AKAP13, ZNF407, WDFY3, RPL12P20, SNRPGP18, ZNF480, HINT2P1, CCNL2P1, ARID1B, FGF13, SMG1P1, ERCC6, POTEC, MYCBP2, SMG1P5, HECTD1, MCM9, ODF2L, CHD6, NCOR1, RPL7P49, FSIP2, KMT2C,
CAPS2, AP000857.2, SPG11, RP11-536C10.3, VPS13B, CCDC7, PHC3, BAZ2B, ZC3H11D, INO80D, ANKRD36B, HTN1, PHB1P6, RP11-317B17.4, RPS26P21, RPL17P17, RP11-134E15.1, PCM1, RP11-98J23.1, OMG, CTD-2339M3.1, RP11-320P11.1, RP11-629O1.3, VNN3P, COX5BP3,
CYP3A5, MTND1P21, DNAH7, PDS5B, RP11-384A12.1, EFHC1, ATXN1, TFPI, SMG1P3, PCDHA4, MACF1, NCOA2, CTD-2553L13.7, NSD1, MIPOL1, RP11-477L16.2, EPC2, RP11-848G14.5, ANKRD36, NDUFA3P2, RP11-114N19.5, AC008072.1, SCAF11, OTUD4P1, RP11-188C12.2,
ZNF721, KYNU, RREB1, MLLT10, HECTD4, ATP9B, ANKRD20A19P, DOP1A, CDH12P2, CCDC144BP, SZT2, VPS13A, FAT4, PRSS48, RPS17P13, DENND4C, RALGAPA2, UBN2, TULP4, MYORG, RP11-528A10.2, AC104058.1, RP11-342L8.2, RP11-73M18.11, ATP1B1P1,
AP000705.8, RP11-680L20.1, PPP1R8P1, SLC22A25, NFIB, AC006116.20, ZNF773, CUBN, EFCAB6, CEP295, RP11-277I20.2, DMXL2, SLC2A3P2, SLA, UBR3, MTR, PPP1R12B, PHB1P2, APOL4, CHCHD4P5, RP11-220I1.4, SASH1, FCF1P5, RPL17P3, RP11-95P9.1,
NF1, RP11-17E4.1, MED13L, RP11-974F13.5, DOCK1, DNM1P47, RP11-162G10.1, SLC2A3P4, REL, RPL13P4, NFIA, RP11-95J11.1, POLR3DP1, RP11-677M14.6, COA1, RP11-106E7.1, NMNAT1P1, RGPD5, CEP192, ZNF814, ANKRD36C, SETBP1, MDM4, RP11-712B9.6, CHD7,
SPATA6L, PTPN4, TAS2R30, CH17-64J14.4, RP5-1041C10.3, LIFR, HIPK3, TBC1D12, NR2C2, TET1, RP11-476C8.2, BNIP3P42, ALPK1, POFUT3, RP11-231N9.1, MAP3K2, RP4-620E11.4, RP11-632K20.7, CTC-470E21.1, RPL21P23, ARAP2, RP11-731D1.1, CLN5, DDX18P5, CEP350,
FAM204CP, C3orf49, SACK1B, UNC80, ZNF507, CCSER1, RP11-655B23.1, AMELX, AC019070.1, CARINH, RP11-8L18.3, RIF1, NR3C2, COX7CP1, CLDN20, SFT2D2, ZNF782, CCT4P2, RP11-420K10.1, ZNF248, RP11-1J11.1, GARIN6, XAF1, GOLGA4, KIAA1671
